# atrial heart septal defect 5

Organism: Homo sapiens
Source: Alliance of Genome Resources disease annotations
Evidence codes: IAGP association of genotype and phenotype

An atrial heart septal defect type 5 that has material basis in heterozygous mutation in the ACTC1 gene on chromosome 15q14.

Associated genes (1):
- ACTC1 (actin alpha cardiac muscle 1): implicated, IAGP

Identifier: DOID:0110110
Synonyms: ASD5; atrial septal defect 5
Parent terms: is a autosomal dominant disease; is a atrial heart septal defect
